RGPD8
Homo sapiens, miEAA, NPInter mature

microRNAs (20):
hsa-miR-10b-3p, hsa-miR-126-3p, hsa-miR-1303, hsa-miR-186-3p, hsa-miR-205-3p, hsa-miR-30a-3p, hsa-miR-30b-3p, hsa-miR-30c-1-3p, hsa-miR-30d-3p, hsa-miR-30e-3p, hsa-miR-3200-3p, hsa-miR-329-3p, hsa-miR-362-3p, hsa-miR-411-3p, hsa-miR-424-3p, hsa-miR-4256, hsa-miR-556-3p, hsa-miR-579-3p, hsa-miR-603, hsa-miR-624-3p
